# muscle cell morphology variant WBPhenotype:0000904

Organism: Caenorhabditis elegans
Source: WormEnrichr library Phenotypes WormBase 2018
Set type: genes associated with a phenotype

Genes (21):
- cwn-2 (Protein Wnt-2)
- elp-1 (Echinoderm microtubule-associated protein-like elp-1;HELP domain-containing protein)
- myo-3 (Myosin-3)
- pat-2 (Integrin alpha pat-2)
- pat-3 (Integrin beta pat-3)
- tbx-8 (T-box transcription factor tbx-8)
- tbx-9 (T-box transcription factor tbx-9)
- tfg-1 (Protein tfg-1)
- tln-1 (FERM domain-containing protein;I/LWEQ domain-containing protein;Talin central domain-containing protein)
- tni-1 (Troponin I 1)
- tni-3 (Troponin I 3)
- unc-22 (Twitchin;non-specific serine/threonine protein kinase)
- unc-27 (Troponin I 2)
- unc-43 (Calcium/calmodulin-dependent protein kinase II association-domain domain-containing protein;Calcium/calmodulin-dependent protein kinase type II)
- unc-60 (Actin-depolymerizing factor 2)
- unc-78 (Actin-interacting protein 1)
- unc-82 (Protein kinase domain-containing protein)
- unc-87 (Protein unc-87)
- unc-94 (Tropomodulin)
- unc-96 (CRE-UNC-96 protein)
- unc-98 (Zinc finger protein unc-98)
